Esophagus - Muscularis Male 60-69
Homo sapiens, Enrichr library GTEx Tissues V8 2023

Set type: genes expressed above or below average in a tissue or tissue sample
Resource: https://gtexportal.org/home/

Up-regulated or higher (60):
DENND2A, KCNQ4, DPYSL3, EPHA7, NTN1, ACTG2, WNT5B, LSM11, CCDC69, TPBG, GIPC3, ADRB3, C1QTNF3, FGL2, S1PR3, SHISA3, MYLK, CYSLTR1, HOXA4, RGS2, ARMC9, PPP1R12C, JPH2, FOXP1, DGKG,
CACNB2, MYL9, PGM5, PYGB, TRPC6, NKX6-1, PALLD, SEMA3A, COL4A5, COL4A6, WLS, P2RX2, SMTN, BCHE, ANKS1A, CACNA1H, NRP2, PLEKHO1, SYNM, LHCGR, HLF, HPSE2, FBXO30, KIAA0753, RBPMS,
SLITRK3, KCNMB1, DES, FOXF2, RGMA, MYH11, ERVFRD-1, RGMB, ARSB, DHX35
